Gene list: SERPINB3
Species: Homo sapiens
Database: Enrichr library BioPlex 2017
Set type: proteins that physically interact with the named protein or belong to its complex
Resource: http://bioplex.hms.harvard.edu/

Genes (22):
NPPA, SH3GLB1, CDK15, MRPL38, DDX19B, DDX31, PKD2L2, ZSCAN20, PHAF1, TBC1D22B, FTH1, ASCC1, ZIC1, RBM24, ACAD9, SUSD3, GPR18, FCRL5, PDE4DIP, UCP2, KIR3DS1, SERPINB4
